# fibroblast, heart

Organism: Homo sapiens
Source: Human Reference Atlas ASCT+B tables
Organ: heart

Gene markers (3):
DCN, GSN, PDGFRA

Located in: sinoatrial nodal artery; cardiac muscle of right atrium; heart vasculature; anterior cardiac veins; left circumflex artery; atrioventicular nodal artery; coronary sinus; right coronary artery; small cardiac vein; cardiac muscle of left atrium; left inferior pulmonary vein; left superior pulmonary vein
